Transcription factor: Six4 (sine oculis-related homeobox 4) (part 3 of 3)
Species: Mus musculus
Database: TFLink, small- and large-scale evidence

Targets, continued:
Rab22a, Rab23, Rab24, Rab27b, Rab29, Rab2a, Rab2b, Rab30, Rab31, Rab33b, Rab36, Rab37, Rab38, Rab3c, Rab3gap1, Rab3gap2, Rab3il1, Rab3ip, Rab40c, Rab42, Rab43, Rab4b, Rab5a, Rab5b, Rab6a,
Rab7, Rab8a, Rab8b, Rab9b, Rabep1, Rabep2, Rabepk, Rabgap1, Rabgap1l, Rabgef1, Rabggta, Rabggtb, Rabif, Rabl2, Rabl3, Rabl6, Rac1, Rac3, Racgap1, Rack1, Rad1, Rad17, Rad18, Rad21, Rad23a,
Rad50, Rad51, Rad51ap1, Rad51ap2, Rad51b, Rad51c, Rad51d, Rad52, Rad54b, Rad54l, Rad54l2, Rad9b, Radil, Radx, Rae1, Raet1e, Raf1, Rag1, Rai1, Rai14, Rai2, Rala, Ralb, Ralbp1, Ralgapa2,
Ralgapb, Ralgds, Ralgps2, Raly, Ramac, Ramacl, Ramp1, Ramp2, Ramp3, Ran, Ranbp1, Ranbp10, Ranbp2, Ranbp6, Ranbp9, Rangap1, Rangrf, Rap1gap, Rap1gds1, Rap2a, Rap2c, Rapgef1, Rapgef2, Rapgef3, Rapgef4,
Rapgef6, Raph1, Rapsn, Rara, Rarg, Rars1, Rars2, Rasa1, Rasa2, Rasa4, Rasal1, Rasal2, Rasal3, Rasd1, Rasef, Rasgrf1, Rasgrp2, Rasgrp3, Rasl10a, Rasl11a, Rasl12, Rasl2-9, Rassf1, Rassf2, Rassf6,
Rassf7, Rassf8, Raver1, Raver2, Rb1, Rb1cc1, Rbak, Rbbp4, Rbbp5, Rbbp6, Rbbp9, Rbck1, Rbfa, Rbis, Rbks, Rbl1, Rbl2, Rbm12, Rbm12b2, Rbm14, Rbm15, Rbm15b, Rbm17, Rbm18, Rbm20,
Rbm22, Rbm25, Rbm26, Rbm27, Rbm3, Rbm33, Rbm34, Rbm39, Rbm4, Rbm41, Rbm42, Rbm43, Rbm45, Rbm47, Rbm48, Rbm4b, Rbm5, Rbm6, Rbm7, Rbm8a, Rbms1, Rbms2, Rbms3, Rbmx, Rbmx2,
Rbmxl1, Rbp4, Rbp7, Rbpj, Rbpjl, Rbpms, Rbpms2, Rbsn, Rbx1, Rc3h1, Rc3h2, Rcan1, Rcan2, Rcbtb1, Rcbtb2, Rcc1, Rcc2, Rccd1, Rce1, Rchy1, Rcl1, Rcn1, Rcn2, Rcor2, Rcor3,
Rcsd1, Rd3, Rdh11, Rdh12, Rdh13, Rdh14, Rdh16, Rdh5, Rdm1, Rdx, Rec114, Rec8, Reck, Recql, Recql4, Recql5, Reep2, Reep4, Relch, Rell2, Reln, Relt, Rem1, Repin1, Reps1,
Reps2, Rer1, Rere, Rerg, Resf1, Resp18, Rest, Ret, Retreg1, Retreg2, Retreg3, Retsat, Rev1, Rev3l, Rex1bd, Rexo1, Rexo2, Rexo4, Rexo5, Rfc1, Rfc2, Rfc3, Rfc4, Rfc5, Rfesd,
Rffl, Rfk, Rflna, Rft1, Rftn2, Rfwd3, Rfx1, Rfx2, Rfx3, Rfx4, Rfx5, Rfx7, Rfxank, Rfxap, Rgcc, Rgl1, Rgl2, Rgma, Rgn, Rgp1, Rgs12, Rgs19, Rgs2, Rgs20, Rgs3,
Rgs6, Rgs9, Rgsl1, Rhbdd2, Rhbdd3, Rhbdl2, Rhbg, Rhcg, Rhd, Rhebl1, Rhno1, Rhoa, Rhob, Rhobtb1, Rhobtb2, Rhobtb3, Rhoc, Rhof, Rhog, Rhoh, Rhoj, Rhoq, Rhot1, Rhot2, Rhox13,
Rhox2f, Rhox2h, Ric1, Ric3, Ric8a, Ric8b, Rictor, Rida, Rif1, Rigi, Riiad1, Rilp, Rilpl2, Rimklb, Rims3, Rin2, Rin3, Ring1, Rinl, Rint1, Riok2, Riok3, Riox1, Riox2, Ripk1,
Ripor1, Ripor2, Ripply1, Ripply2, Rit1, Rit2, Rita1, Rln1, Rmc1, Rmdn1, Rmdn3, Rmi2, Rmnd1, Rmnd5a, Rmnd5b, Rmp64, Rnase4, Rnaseh1, Rnaseh2a, Rnaseh2b, Rnaseh2c, Rnasek, Rnasel, Rnaset2a, Rnaset2b,
Rnd2, Rnd3, Rnf10, Rnf103, Rnf11, Rnf111, Rnf113a1, Rnf113a2, Rnf114, Rnf115, Rnf121, Rnf122, Rnf123, Rnf126, Rnf128, Rnf13, Rnf135, Rnf139, Rnf14, Rnf141, Rnf145, Rnf146, Rnf149, Rnf150, Rnf157,
Rnf167, Rnf168, Rnf169, Rnf17, Rnf170, Rnf181, Rnf186, Rnf187, Rnf19a, Rnf19b, Rnf2, Rnf20, Rnf212, Rnf213, Rnf214, Rnf215, Rnf216, Rnf217, Rnf220, Rnf222, Rnf25, Rnf26, Rnf34, Rnf38, Rnf4,
Rnf40, Rnf41, Rnf43, Rnf44, Rnf5, Rnf6, Rnf7, Rnf7l, Rnf8, Rnft1, Rnft2, Rngtt, Rnmt, Rnpc3, Rnpep, Rnps1, Ro60, Robo1, Robo2, Robo3, Rock1, Rock2, Rogdi, Rom1, Romo1,
Ror2, Rorb, Rorc, Rp1l1, Rp2, Rp9, Rpain, Rpap1, Rpap2, Rpap3, Rpe, Rpf1, Rpf2, Rpgr, Rpgrip1, Rpgrip1l, Rph3a, Rph3al, Rpia, Rpl10, Rpl10a, Rpl11, Rpl12, Rpl13, Rpl13a,
Rpl14, Rpl15, Rpl17, Rpl18, Rpl19, Rpl21, Rpl22, Rpl22l1, Rpl23, Rpl23a, Rpl24, Rpl26, Rpl27, Rpl29, Rpl3, Rpl30, Rpl31, Rpl32, Rpl34, Rpl35, Rpl35a, Rpl36, Rpl36a, Rpl37, Rpl38,
Rpl39, Rpl4, Rpl5, Rpl6, Rpl7, Rpl7a, Rpl7l1, Rpl9, Rplp0, Rplp1, Rplp2, Rpn1, Rpn2, Rpp14, Rpp21, Rpp25l, Rpp30, Rpp38, Rpp40, Rprd1b, Rprd2, Rprm, Rprml, Rps10, Rps11,
Rps12, Rps14, Rps15, Rps15a, Rps16, Rps17, Rps18, Rps19, Rps19bp1, Rps2, Rps20, Rps21, Rps23, Rps25, Rps26, Rps27, Rps27a, Rps27l, Rps28, Rps3, Rps3a1, Rps5, Rps6, Rps6ka3, Rps6ka4,
Rps6ka6, Rps6kb1, Rps6kb2, Rps7, Rps8, Rps9, Rpsa, Rptor, Rpusd1, Rpusd2, Rpusd4, Rrad, Rraga, Rragb, Rragc, Rragd, Rras, Rras2, Rrbp1, Rreb1, Rrm1, Rrm2, Rrn3, Rrp1, Rrp12,
Rrp15, Rrp1b, Rrp36, Rrp7a, Rrp8, Rrp9, Rrs1, Rsad1, Rsbn1l, Rsl24d1, Rsph14, Rsph3a, Rsph9, Rsrc1, Rsrc2, Rsrp1, Rsu1, Rtca, Rtcb, Rtel1, Rtf2, Rtkn, Rtkn2, Rtl4, Rtl8b,
Rtn1, Rtn4, Rtn4ip1, Rtn4r, Rtn4rl2, Rtraf, Rubcn, Rufy1, Rufy2, Rufy3, Rundc1, Rundc3a, Rundc3b, Runx2, Runx3, Rusc1, Rusc2, Rusf1, Ruvbl1, Ruvbl2, Rwdd1, Rwdd2a, Rwdd3, Rwdd4a, Rxfp2,
Rxra, Rxrb, Rxrg, Rxylt1, Ryr1, Ryr2, Ryr3, S100a1, S100a10, S100a11, S100a13, S100a16, S100a2, S100a3, S100a4, S100a8, S100a9, S100b, S100pbp, S1pr1, S1pr3, S1pr4, S1pr5, Saa2, Saal1,
Sac3d1, Sack1a, Sack1d, Sack1h, Sacm1l, Sacs, Safb, Safb2, Samd1, Samd11, Samd14, Samd15, Samd4, Samd5, Samd8, Samhd1, Samm50, Sanbr, Sap25, Sap30, Sap30bp, Sap30l, Sapcd2, Sar1b, Saraf,
Sardh, Sarm1, Sarnp, Sars1, Sart1, Sart3, Sash1, Sass6, Sat1, Satb2, Sav1, Saxo2, Saxo4, Saxo6, Saysd1, Sbds, Sbf1, Sbf2, Sbk1, Sbno1, Sbno2, Sbpl, Sbspon, Sc5d, Scaf1,
Scai, Scamp2, Scamp3, Scamp4, Scamp5, Scand1, Scap, Scarb1, Scarb2, Sccpdh, Scd1, Scd4, Scel, Scfd1, Scfd2, Scg2, Scg3, Scgb1a1, Scgn, Schip1, Scimp, Sclt1, Scly, Scmh1, Scml2,
Scml4, Scn1a, Scn2a, Scn4a, Scn5a, Scn8a, Scn9a, Scnm1, Sco1, Scoc, Scp2, Scpep1, Scrib, Scrn3, Scrt1, Scrt2, Sctr, Scx, Scyl1, Scyl2, Scyl3, Sdad1, Sdc4, Sdcbp, Sdccag8,
Sde2, Sdf2, Sdf4, Sdha, Sdhaf2, Sdhaf3, Sdhaf4, Sdhb, Sdhc, Sdhd, Sdk1, Sdr16c6, Sdr9c7, Sec11a, Sec11c, Sec13, Sec14l1, Sec14l2, Sec16b, Sec22a, Sec22b, Sec22c, Sec23a, Sec23b, Sec23ip,
Sec24a, Sec24b, Sec24c, Sec24d, Sec31a, Sec61a1, Sec61a2, Sec61b, Sec61bl, Sec62, Sec63, Secisbp2, Secisbp2l, Seh1l, Sel1l, Selenbp1, Selenof, Selenoh, Selenoi, Selenok, Selenop, Selenos, Selenow, Sem1, Sema3a,
Sema3b, Sema3c, Sema3d, Sema3f, Sema4a, Sema4c, Sema4d, Sema4f, Sema4g, Sema5a, Sema5b, Sema6a, Sema6b, Sema6d, Senp1, Senp2, Senp3, Senp5, Senp6, Sephs1, Sepsecs, Septin10, Septin11, Septin12, Septin2,
Septin4, Septin7, Septin8, Septin9, Serac1, Serbp1, Serf1, Serf2, Sergef, Serhl, Serinc1, Serinc2, Serinc4, Serinc5, Serp2, Serpina12, Serpina1e, Serpinb6a, Serpinb6b, Serpinb6c, Serpinb8, Serpinb9, Serpinb9d, Serpine1, Serpine2,
Serpinf1, Serping1, Serpinh1, Sertad1, Sertad2, Sertad3, Sertad4, Sesn1, Sestd1, Set, Setbp1, Setd1a, Setd1b, Setd2, Setd5, Setd6, Setd7, Setdb2, Setx, Sez6, Sez6l2, Sf1, Sf3a1, Sf3a2, Sf3a3,
Sf3b1, Sf3b2, Sf3b3, Sf3b4, Sf3b6, Sfi1, Sfmbt1, Sfmbt2, Sfpq, Sfr1, Sfrp2, Sfswap, Sft2d1, Sftpa1, Sfxn1, Sfxn2, Sfxn3, Sfxn4, Sfxn5, Sgcd, Sgcg, Sgip1, Sgk1, Sgk3, Sgms1,
Sgpl1, Sgsm2, Sgsm3, Sgta, Sgtb, Sh2d3c, Sh2d6, Sh2d7, Sh3bgr, Sh3bgrl, Sh3bgrl2, Sh3bgrl3, Sh3bp2, Sh3bp5, Sh3bp5l, Sh3d19, Sh3gl1, Sh3glb1, Sh3glb2, Sh3kbp1, Sh3pxd2b, Sh3rf2, Sh3rf3, Sh3tc2, Sh3yl1,
Shank3, Sharpin, Shb, Shc1, Shc3, Shc4, Shcbp1, Shcbp1l, Shf, Shisa2, Shisa5, Shisal2a, Shkbp1, Shld1, Shld2, Shmt1, Shoc1, Shoc2, Shox2, Shprh, Shq1, Shroom1, Shroom3, Siae, Siah2,
Sidt2, Siglec15, Sigmar1, Sik1, Sik2, Sik3, Sil1, Sim1, Sin3a, Sinhcaf, Sipa1l1, Sipa1l3, Sir2l1, Siral2, Sirpa, Sirt1, Sirt2, Sirt3, Sirt6, Sirt7, Siva1, Six1, Six2, Six4, Six5,
Ska1, Ska2, Ska3, Skap1, Skap2, Ski, Skic2, Skic3, Skic8, Skil, Skor1, Skp1, Skp2, Sla, Slain2, Slbp, Slc10a3, Slc10a7, Slc11a1, Slc12a2, Slc12a5, Slc12a6, Slc12a9, Slc13a3, Slc13a4,
Slc14a1, Slc14a2, Slc15a4, Slc16a11, Slc16a14, Slc16a2, Slc16a3, Slc16a4, Slc16a5, Slc16a6, Slc16a8, Slc17a5, Slc18b1, Slc19a2, Slc1a1, Slc1a2, Slc1a3, Slc1a4, Slc1a5, Slc1a6, Slc20a1, Slc20a2, Slc22a15, Slc22a21, Slc22a23,
Slc22a5, Slc23a2, Slc24a2, Slc24a3, Slc24a5, Slc25a10, Slc25a11, Slc25a12, Slc25a14, Slc25a15, Slc25a16, Slc25a17, Slc25a19, Slc25a2, Slc25a20, Slc25a22, Slc25a23, Slc25a24, Slc25a25, Slc25a26, Slc25a28, Slc25a29, Slc25a32, Slc25a35, Slc25a36,
Slc25a38, Slc25a39, Slc25a4, Slc25a40, Slc25a44, Slc25a45, Slc25a48, Slc25a5, Slc25a51, Slc25a53, Slc25a54, Slc26a2, Slc26a5, Slc26a6, Slc26a7, Slc26a9, Slc27a1, Slc29a1, Slc29a3, Slc2a1, Slc2a10, Slc2a3, Slc2a6, Slc30a4, Slc30a8,
Slc31a1, Slc33a1, Slc35a1, Slc35a2, Slc35a3, Slc35a4, Slc35a5, Slc35b1, Slc35b2, Slc35b3, Slc35b4, Slc35d1, Slc35d2, Slc35e1, Slc35e2, Slc35e3, Slc35f1, Slc35f5, Slc35f6, Slc35h1, Slc36a1, Slc37a2, Slc37a3, Slc37a4, Slc38a10,
Slc38a11, Slc38a12, Slc38a2, Slc38a3, Slc38a6, Slc38a9, Slc39a11, Slc39a13, Slc39a14, Slc39a3, Slc39a6, Slc39a7, Slc39a8, Slc39a9, Slc3a2, Slc40a1, Slc41a1, Slc41a2, Slc43a1, Slc43a2, Slc44a1, Slc44a2, Slc44a3, Slc44a4, Slc45a3,
Slc46a1, Slc47a1, Slc47a2, Slc48a1, Slc4a1ap, Slc4a2, Slc4a3, Slc4a4, Slc4a5, Slc4a8, Slc50a1, Slc52a2, Slc52a3, Slc5a3, Slc5a4b, Slc5a6, Slc5a8, Slc60a1, Slc60a2a, Slc60a2b, Slc61a1, Slc66a2, Slc67a1, Slc67a2, Slc68a2,
Slc6a11, Slc6a13, Slc6a14, Slc6a15, Slc6a19, Slc6a2, Slc6a20b, Slc6a21, Slc6a6, Slc6a8, Slc6a9, Slc71a2, Slc72a1, Slc7a1, Slc7a15, Slc7a2, Slc7a6os, Slc7a7, Slc7a8, Slc8b1, Slc9a1, Slc9a2, Slc9a6, Slc9a8, Slc9b1,
Slc9b2, Slco2a1, Slco3a1, Slco4a1, Slf1, Slf2, Slfn5, Slfn8, Slfn9, Slirp, Slit2, Slitrk3, Slitrk4, Slk, Slmap, Slpi, Sltm, Slu7, Slx1b, Slx4ip, Smad2, Smad3, Smad4, Smad5, Smad6,
Smad7, Smagp, Smap1, Smarca5, Smarcad1, Smarcal1, Smarcc1, Smarcc2, Smarcd1, Smarcd2, Smarcd3, Smarce1, Smc1a, Smc2, Smc3, Smc4, Smc5, Smc6, Smchd1, Smco1, Smco3, Smco4, Smdt1, Smg1, Smg6,
Smg7, Smg8, Smg9, Smim10l1, Smim11, Smim12, Smim13, Smim14, Smim17, Smim19, Smim20, Smim29, Smim3, Smim30, Smim33, Smim5, Smim7, Smim8, Smlr1, Smn1, Smndc1, Smo, Smpd1, Smpd2, Smpd3,
Smpd4, Smpdl3b, Sms, Smtn, Smu1, Smurf1, Smurf2, Smyd3, Smyd5, Snai1, Snai2, Snai3, Snap23, Snapc1, Snapc2, Snapc3, Snapc5, Snapin, Snd1, Sned1, Snf8, Snhg16, Snip1, Snn, Snrk,
Snrnp200, Snrnp25, Snrnp27, Snrnp35, Snrnp40, Snrnp48, Snrnp70, Snrpa, Snrpa1, Snrpb2, Snrpc, Snrpd1, Snrpd2, Snrpd3, Snrpe, Snrpf, Snrpg, Sntg1, Snupn, Snw1, Snx1, Snx10, Snx11, Snx12, Snx15,
Snx16, Snx17, Snx18, Snx19, Snx2, Snx24, Snx25, Snx27, Snx29, Snx30, Snx33, Snx4, Snx5, Snx7, Snx8, Snx9, Soat1, Socs2, Socs4, Socs5, Socs6, Socs7, Sod1, Sod2, Son,
Sorbs1, Sorbs2, Sord, Sorl1, Sos1, Sos2, Sowahc, Sox1, Sox11, Sox12, Sox17, Sox21, Sox4, Sox5, Sox7, Sp1, Sp100, Sp140l2, Sp2, Sp4, Sp7, Sp9, Spa17, Spaca1, Spaca6,
Spaca7b, Spaca9, Spag1, Spag17, Spag5, Spag9, Spart, Spast, Spata1, Spata13, Spata17, Spata18, Spata19, Spata2, Spata20, Spata24, Spata2l, Spata3, Spata31d1a, Spata31d1e, Spata31e2, Spata33, Spata4, Spata45, Spata6,
Spata7, Spc25, Spcs1, Spcs2, Spdl1, Spdya, Spdye4b, Specc1, Specc1l, Speer4e2, Spef1, Spef2, Speg, Spem1, Spg11, Spg21, Spg7, Sphk2, Spi1, Spice1, Spidr, Spin1, Spink10, Spint2, Spmap2l,
Spmip11, Spmip6, Spmip7, Spmip8, Spns1, Spns2, Spo11, Spocd1, Spock1, Spock3, Spon2, Spop, Spopl, Spout1, Spp2, Sppl3, Spr, Spred1, Spred2, Spred3, Spring1, Sprr4, Spry1, Spry2, Spryd3,
Spryd7, Spsb1, Spsb3, Spsb4, Sptan1, Sptbn1, Sptbn4, Sptlc1, Sptlc2, Sptssa, Spty2d1, Spx, Sqor, Sra1, Srbd1, Srcap, Srd5a1, Srd5a3, Srebf1, Srebf2, Srek1ip1, Srf, Srfbp1, Srgap1, Srgap2,
Srgap3, Srgn, Sri, Srm, Srp14, Srp19, Srp68, Srp72, Srp9, Srpk1, Srpk2, Srpra, Srprb, Srr, Srrd, Srrm1, Srrm2, Srrm3, Srrm4, Srrt, Srsf1, Srsf10, Srsf11, Srsf12, Srsf3,
Srsf4, Srsf5, Srsf7, Srxn1, Ss18, Ss18l1, Ss18l2, Ssb, Ssbp1, Ssbp2, Ssbp3, Ssc4d, Ssc5d, Ssh2, Ssmem1, Ssna1, Sspn, Sspo, Ssr1, Ssr2, Ssr3, Ssrp1, Sstr2, Sstr3, Ssu2,
St13, St3gal2, St3gal3, St3gal4, St3gal5, St3gal6, St6gal1, St6gal2, St6galnac2, St6galnac4, St6galnac6, St7, St7l, St8sia4, St8sia5, Stab1, Stab2, Stac, Stac3, Stag1, Stag2, Stam, Stam2, Stambp, Stambpl1,
Stard10, Stard13, Stard3, Stard3nl, Stard7, Stard9, Stat3, Stat5a, Stat5b, Stau1, Stau2, Steap1, Steap2, Steap4, Stim2, Stimate, Sting1, Stip1, Stk10, Stk11, Stk11ip, Stk16, Stk31, Stk32a, Stk32b,
Stk32c, Stk33, Stk35, Stk36, Stk38l, Stk4, Stk40, Stkld1, Stmn1, Stmn2, Stmn4, Stn1, Stoml1, Stoml2, Ston1, Ston2, Stox1, Stpg4, Strada, Strip1, Strip2, Strn3, Strn4, Stt3a, Stt3b,
Stum, Stx11, Stx12, Stx16, Stx17, Stx18, Stx2, Stx4a, Stx5a, Stx6, Stx7, Stx8, Stxbp1, Stxbp3, Stxbp4, Stxbp5, Stxbp5l, Styk1, Styx, Styxl1, Sub1, Sucla2, Suclg1, Suclg2, Suco,
Suds3, Sufu, Sugct, Sugp1, Sugp2, Sugt1, Sulf1, Sulf2, Sult1a1, Sult5a1, Sult6b1, Sumf1, Sumf2, Sumo2, Sumo3, Sun1, Sun2, Suox, Supt16, Supt20, Supt3, Supt4a, Supt5, Supt6, Supt7l,
Supv3l1, Surf4, Surf6, Susd1, Susd4, Susd6, Suv39h1, Suv39h2, Sv2a, Sv2b, Sv2c, Svbp, Svil, Svop, Swi5, Swt1, Syap1, Syce1, Syce1l, Syce2, Syce3, Sycp2, Sycp2l, Syde2, Syf2,
Syk, Syn1, Syn3, Sync, Syncrip, Syndig1l, Syne1, Syne2, Syne3, Syngap1, Syngr1, Syngr4, Synj1, Synj2, Synm, Synpo, Synpo2, Synpr, Synrg, Syp, Sys1, Syt11, Syt12, Syt14, Syt16,
Syt3, Syt4, Syt7, Sytl3, Sytl4, Syvn1, Szrd1, Szt2, T, Tab1, Tab2, Tab3, Tac1, Tacc1, Tacc2, Tacc3, Taco1, Tacstd2, Tada1, Tada2a, Taf1, Taf10, Taf11, Taf12, Taf13,
Taf15, Taf1a, Taf1b, Taf1c, Taf1d, Taf3, Taf4, Taf5l, Taf6, Taf6l, Taf7, Taf8, Taf9, Taf9b, Tafa2, Tafa3, Tagap, Tagap1, Tagln, Tagln2, Tal1, Tamm41, Tanc1, Tanc2, Tango2,
Taok1, Taok2, Taok3, Tap1, Tap2, Tapbp, Tapt1, Tarbp2, Tardbp, Tars1, Tars2, Tars3, Tas1r1, Tasor2, Tasp1, Tatdn1, Tatdn3, Tax1bp1, Tbata, Tbc1d1, Tbc1d10c, Tbc1d13, Tbc1d14, Tbc1d15, Tbc1d17,
Tbc1d19, Tbc1d2, Tbc1d20, Tbc1d22a, Tbc1d23, Tbc1d24, Tbc1d25, Tbc1d2b, Tbc1d31, Tbc1d32, Tbc1d4, Tbc1d5, Tbc1d7, Tbc1d8, Tbc1d9, Tbc1d9b, Tbccd1, Tbcd, Tbce, Tbcel, Tbck, Tbk1, Tbl1x, Tbl1xr1, Tbl2,
Tbl3, Tbp, Tbpl1, Tbr1, Tbrg1, Tbrg4, Tbx18, Tbx20, Tbx21, Tbx3, Tbx4, Tbxas1, Tcaf1, Tcaf2, Tcam1, Tcap, Tcea1, Tcea2, Tcea3, Tceal1, Tceal3, Tceal8, Tceal9, Tceanc, Tceanc2,
Tcerg1, Tcf12, Tcf19, Tcf24, Tcf25, Tcf3, Tcf4, Tcf7l2, Tchhl1, Tchp, Tcim, Tcirg1, Tcof1, Tcp1, Tcp11l1, Tcp11l2, Tcta, Tcte2, Tctn1, Tctn3, Tdg, Tdo2, Tdp1, Tdp2, Tdpoz4,
Tdrd3, Tdrd7, Tdrd9, Tdrkh, Tdrp, Tead2, Tec, Tecr, Tef, Tefm, Tek, Tekt1, Tekt3, Tektl1, Telo2, Ten1, Tenm2, Tenm3, Tenm4, Tent2, Tent4a, Tent4b, Tent5d, Tep1, Tepsin,
Terb2, Terf2, Terf2ip, Tes, Tesk1, Tesk2, Tesmin, Tet1, Tet2, Tet3, Tex101, Tex11, Tex13a, Tex14, Tex15, Tex19.1, Tex2, Tex22, Tex26, Tex261, Tex264, Tex30, Tex52, Tex9, Tfam,
Tfap2b, Tfap2c, Tfap4, Tfb1m, Tfb2m, Tfcp2l1, Tfdp1, Tfdp2, Tfeb, Tff1, Tff2, Tfg, Tfpt, Tfrc, Tgds, Tgfb1, Tgfb1i1, Tgfb2, Tgfb3, Tgfbi, Tgfbr1, Tgfbr2, Tgfbrap1, Tgif1, Tgif2,
Tgm2, Tgm7, Tgs1, Tha1, Thada, Thap1, Thap11, Thap12, Thap2, Thap4, Thap7, Thbd, Thbs1, Thbs3, Them4, Them6, Thg1l, Thnsl1, Thoc1, Thoc3, Thoc6, Thoc7, Thpo, Thrap3, Thrb,
Thsd1, Thsd4, Thsd7a, Thsd7b, Thtpa, Thumpd1, Thumpd2, Thumpd3, Thyn1, Tia1, Tial1, Tiam1, Tiam2, Ticam1, Tifa, Tigar, Tigd2, Timcc, Timeless, Timm10, Timm10b, Timm13, Timm17a, Timm17b, Timm21,
Timm22, Timm23, Timm29, Timm44, Timm50, Timm8b, Timm9, Timmdc1, Timp1, Timp3, Tinf2, Tipin, Tiprl, Tirap, Tjap1, Tk1, Tk2, Tkt, Tlcd5, Tldc2, Tle1, Tle2, Tle3, Tle4, Tle6,
Tlk1, Tlk2, Tln1, Tln2, Tlr13, Tlr4, Tlr6, Tlx2, Tm2d1, Tm2d2, Tm2d3, Tm4sf5, Tm6sf2, Tm7sf2, Tm7sf3, Tm9sf1, Tm9sf2, Tm9sf4, Tma16, Tma7, Tmbim1, Tmbim4, Tmbim6, Tmc6, Tmc8,
Tmcc1, Tmcc2, Tmcc3, Tmco1, Tmco6, Tmed1, Tmed10, Tmed2, Tmed3, Tmed4, Tmed5, Tmed7, Tmed8, Tmed9, Tmeff2, Tmem100, Tmem101, Tmem106a, Tmem106b, Tmem106c, Tmem108, Tmem115, Tmem116, Tmem119, Tmem120a,
Tmem120b, Tmem123, Tmem126a, Tmem126b, Tmem127, Tmem128, Tmem129, Tmem131, Tmem131l, Tmem132a, Tmem132c, Tmem132e, Tmem135, Tmem138, Tmem140, Tmem143, Tmem144, Tmem147, Tmem14a, Tmem150a, Tmem150c, Tmem154, Tmem161b, Tmem164, Tmem165,
Tmem167, Tmem167b, Tmem168, Tmem169, Tmem170, Tmem170b, Tmem175, Tmem177, Tmem179, Tmem179b, Tmem18, Tmem183a, Tmem184a, Tmem184c, Tmem185a, Tmem19, Tmem192, Tmem196, Tmem198b, Tmem200b, Tmem203, Tmem205, Tmem208, Tmem209, Tmem214,
Tmem216, Tmem218, Tmem219, Tmem220, Tmem222, Tmem223, Tmem229b, Tmem230, Tmem231, Tmem232, Tmem237, Tmem238, Tmem242, Tmem245, Tmem247, Tmem248, Tmem25, Tmem256, Tmem258, Tmem26, Tmem260, Tmem266, Tmem268, Tmem270, Tmem271rt,
Tmem275, Tmem33, Tmem35b, Tmem38b, Tmem39a, Tmem39b, Tmem41a, Tmem41b, Tmem44, Tmem45a, Tmem53, Tmem59, Tmem60, Tmem62, Tmem63a, Tmem63b, Tmem63c, Tmem64, Tmem65, Tmem67, Tmem68, Tmem69, Tmem70, Tmem72, Tmem74,
Tmem80, Tmem81, Tmem87a, Tmem87b, Tmem9, Tmem91, Tmem94, Tmem97, Tmem9b, Tmf1, Tmie, Tmod1, Tmod2, Tmod4, Tmprss11c, Tmprss12, Tmprss13, Tmprss7, Tmsb10, Tmsb15a, Tmsb15b2, Tmsb15l, Tmt1a, Tmtc1, Tmtc2,
Tmtc3, Tmub1, Tmx1, Tmx3, Tmx4, Tnc, Tnfaip1, Tnfaip2, Tnfaip3, Tnfaip6, Tnfaip8, Tnfrsf10b, Tnfrsf11a, Tnfrsf11b, Tnfrsf13b, Tnfrsf18, Tnfrsf1a, Tnfrsf22, Tnfrsf25, Tnfrsf4, Tnfrsf9, Tnfsf11, Tnfsf12, Tnfsf13b, Tnfsfm13,
Tnik, Tnip1, Tnk2, Tnks, Tnks2, Tnni1, Tnni2, Tnni3, Tnnt1, Tnnt2, Tnp1, Tnpo1, Tnpo3, Tnr, Tnrc18, Tnrc6b, Tnrc6c, Tns1, Tns3, Tns4, Tob1, Tob2, Tollip, Tom1, Tom1l1,
Tom1l2, Tomm20, Tomm22, Tomm40, Tomm5, Tomm6, Tomm7, Tomm70a, Tomt, Top1, Top1mt, Top2a, Top2b, Top3b, Topaz1, Topbp1, Tor1aip1, Tor1aip2, Tor1b, Tor2a, Tor3a, Tor4a, Tox2, Tox4, Tpbg,
Tpcn1, Tpcn2, Tpd52, Tpd52l1, Tpd52l2, Tpgs1, Tpgs2, Tph2, Tpi1, Tpk1, Tpm1, Tpm2, Tpm3, Tpmt, Tpp2, Tpr, Tpra1, Tprg1l, Tprkb, Tpst1, Tpst2, Tpt1, Tpx2, Trabd, Trabd2b,
Tradd, Traf2, Traf3ip2, Traf3ip3, Traf5, Traf6, Traf7, Trafd1, Traip, Traj18, Traj32, Traj38, Traj44, Traj46, Traj47, Traj59, Traj9, Trak1, Trak2, Tram1, Tram2, Trap1, Trappc11, Trappc12, Trappc13,
Trappc14, Trappc2, Trappc2b, Trappc2l, Trappc3, Trappc4, Trappc5, Trappc6a, Trappc6b, Trappc8, Trappc9, Trav13-2, Trbj2-1, Trbj2-2, Trbv5, Trdj1, Trdmt1, Treml6, Trex1, Trex2, Trgv2, Trhde, Trhr, Triap1, Trib1,
Trib2, Trib3, Trim11, Trim13, Trim14, Trim15, Trim16, Trim17, Trim2, Trim23, Trim24, Trim26, Trim27, Trim32, Trim35, Trim36, Trim37, Trim39, Trim41, Trim46, Trim47, Trim56, Trim59, Trim6, Trim68,
Trim69, Trim7, Trim72, Trim8, Triml2, Triobp, Trip11, Trip12, Trip13, Trip4, Triqk, Trir, Trit1, Trmo, Trmt1, Trmt10a, Trmt10b, Trmt10c, Trmt11, Trmt13, Trmt1l, Trmt2a, Trmt2b, Trmt44, Trmt5,
Trmt6, Trmt61a, Trmt9b, Trmu, Trnau1ap, Trnt1, Tro, Troap, Trp53, Trp53bp1, Trp53bp2, Trp53i11, Trp53i13, Trp53inp1, Trp53inp2, Trp53rka, Trp53rkb, Trpc4ap, Trpc5, Trpc5os, Trpd52l3, Trpm1, Trpm2, Trpm3, Trpm4,
Trpm5, Trpm7, Trpm8, Trps1, Trpv4, Trpv5, Trpv6, Trrap, Trub2, Tsacc, Tsc1, Tsc2, Tsc22d1, Tsc22d2, Tsc22d4, Tsen15, Tsen34, Tsen54, Tsfm, Tsg101, Tsga10, Tshr, Tshz1, Tshz2, Tshz3,
Tsku, Tslp, Tsn, Tsnax, Tsnaxip1, Tspan12, Tspan13, Tspan14, Tspan15, Tspan18, Tspan31, Tspan4, Tspan7, Tspan9, Tspear, Tspo, Tspoap1, Tspyl1, Tsr1, Tssc4, Tssk2, Tst, Tstd1, Tstd2, Tstd3,
Ttbk2, Ttc1, Ttc13, Ttc14, Ttc19, Ttc21a, Ttc21b, Ttc22, Ttc23l, Ttc3, Ttc32, Ttc33, Ttc34, Ttc39a, Ttc39b, Ttc39d, Ttc4, Ttc5, Ttc6, Ttc7, Ttc8, Ttc9, Ttc9b, Ttf1, Tti1,
Tti2, Ttk, Ttl, Ttll10, Ttll11, Ttll13, Ttll4, Ttll5, Ttll7, Ttn, Ttpa, Ttpal, Ttyh1, Ttyh2, Ttyh3, Tuba1a, Tuba1b, Tuba4a, Tubb2a, Tubb5, Tube1, Tubg1, Tubg2, Tubgcp2, Tubgcp3,
Tubgcp4, Tubgcp5, Tubgcp6, Tufm, Tulp1, Tulp3, Tulp4, Tusc1, Tusc2, Tusc3, Tut1, Tut4, Tut7, Tvp23b, Twf1, Twf2, Twnk, Twsg1, Txlna, Txlnb, Txlng, Txn2, Txndc11, Txndc12, Txndc15,
Txndc16, Txndc17, Txndc5, Txndc9, Txnip, Txnl4a, Txnl4b, Txnrd1, Txnrd2, Tyms, Tyro3, Tyw1, Tyw2, Tyw3, Tyw5, Tzmp1, U2af2, U2surp, U90926, Uap1, Uap1l1, Uba1, Uba2, Uba3, Uba5,
Uba6, Ubac1, Ubald1, Ubald2, Ubap1, Ubap1l, Ubap2, Ubap2l, Ubb, Ubc, Ubd, Ube2b, Ube2d1, Ube2d2a, Ube2d3, Ube2e1, Ube2e2, Ube2e3, Ube2f, Ube2fb, Ube2g2, Ube2h, Ube2i, Ube2j1, Ube2j2,
Ube2k, Ube2l3, Ube2l6, Ube2n, Ube2q1, Ube2q2, Ube2q2l, Ube2r2, Ube2t, Ube2v1, Ube2v2, Ube2w, Ube2z, Ube3a, Ube3c, Ube3d, Ube4a, Ube4b, Ubfd1, Ubiad1, Ubl3, Ubl4a, Ubl5, Ubl7, Ublcp1,
Ubn2, Ubox5, Ubp1, Ubqln1, Ubqln4, Ubr1, Ubr2, Ubr3, Ubr4, Ubr5, Ubtd1, Ubtd2, Ubxn1, Ubxn10, Ubxn2a, Ubxn2b, Ubxn6, Ubxn8, Uchl3, Uchl4, Uchl5, Uck1, Uck2, Uckl1, Ucma,
Ucp2, Uevld, Ufd1, Ufl1, Ufm1, Ufsp1, Ufsp2, Ugcg, Ugdh, Uggt1, Uggt2, Ugp2, Ugt1a10, Ugt1a6a, Ugt3a2, Uhmk1, Uhrf1, Uhrf2, Uimc1, Ulbp1, Ulk2, Ulk3, Ulk4, Umps, Unc119,
Unc13a, Unc13b, Unc13c, Unc50, Unc5a, Unc5b, Unc5c, Unc5cl, Unc5d, Unc79, Unc80, Unk, Unkl, Upb1, Upf2, Upf3a, Upk3a, Upp1, Upp2, Uqcc3, Uqcc4, Uqcc5, Uqcc6, Uqcr10, Uqcr11,
Uqcrc1, Uqcrfs1, Uqcrh, Uqcrq, Urb1, Urb2, Urod, Uros, Usb1, Use1, Usf1, Usf2, Usf3, Ush2a, Uso1, Usp1, Usp10, Usp11, Usp12, Usp13, Usp14, Usp15, Usp16, Usp18, Usp19,
Usp2, Usp20, Usp21, Usp22, Usp25, Usp28, Usp3, Usp30, Usp31, Usp32, Usp33, Usp34, Usp35, Usp36, Usp37, Usp38, Usp39, Usp4, Usp40, Usp42, Usp43, Usp44, Usp45, Usp46, Usp47,
Usp48, Usp49, Usp5, Usp53, Usp54, Usp6nl, Usp8, Usp9x, Uspl1, Ust, Utp14a, Utp15, Utp18, Utp23, Utp25, Utp3, Utp6, Utrn, Uvrag, Uxs1, Uxt, Vac14, Vamp1, Vamp2, Vamp3,
Vamp4, Vamp5, Vamp8, Vangl1, Vangl2, Vapb, Vars1, Vars2, Vash2, Vasp, Vav1, Vav3, Vax1, Vax2, Vcan, Vcf2, Vcl, Vcp, Vcpip1, Vdac2, Vdac3, Vdr, Vegfb, Vegfc, Vegfd,
Veph1, Vezf1, Vezt, Vgf, Vgll3, Vgll4, Vim, Vipas39, Vipr2, Virma, Vit, Vkorc1l1, Vldlr, Vma12, Vma21, Vmac, Vmn1r4, Vmp1, Vopp1, Vpreb1a, Vpreb3, Vps11, Vps13d, Vps16, Vps18,
Vps25, Vps26a, Vps26b, Vps28, Vps29, Vps33a, Vps33b, Vps35, Vps35l, Vps36, Vps37b, Vps37c, Vps37d, Vps39, Vps45, Vps4a, Vps4b, Vps50, Vps51, Vps52, Vps53, Vps54, Vps72, Vps8, Vps9d1,
Vrk1, Vrk2, Vrk3, Vsig10, Vsir, Vstm2l, Vsx1, Vta1, Vtcn1, Vti1a, Vti1b, Vwa3a, Vwa5b1, Vwa5b2, Vwa8, Vwc2l, Vwf, Wac, Wars1, Wars2, Wasf1, Wasf2, Washc1, Washc2, Washc5,
Wasl, Wbp1, Wbp11, Wbp2, Wbp2nl, Wdcp, Wdfy1, Wdfy2, Wdfy3, Wdhd1, Wdpcp, Wdr1, Wdr11, Wdr12, Wdr13, Wdr17, Wdr18, Wdr19, Wdr24, Wdr25, Wdr26, Wdr3, Wdr31, Wdr35, Wdr36,
Wdr37, Wdr38, Wdr4, Wdr41, Wdr43, Wdr45, Wdr46, Wdr47, Wdr5, Wdr53, Wdr59, Wdr6, Wdr62, Wdr70, Wdr72, Wdr73, Wdr74, Wdr75, Wdr76, Wdr77, Wdr82, Wdr83, Wdr86, Wdr89, Wdr90,
Wdr93, Wdsub1, Wdtc1, Wfdc11, Wfdc13, Wfdc15a, Wfdc16, Wfdc3, Wfs1, Whr1, Whrn, Wif1, Wipf1, Wipf2, Wipf3, Wipi2, Wiz, Wls, Wnk1, Wnk4, Wnt10b, Wnt11, Wnt16, Wnt2, Wnt4,
Wnt5b, Wnt9a, Wrap53, Wrap73, Wrnip1, Wsb1, Wsb2, Wscd2, Wtap, Wtip, Wwc1, Wwc2, Wwox, Wwp1, Wwp2, Xab2, Xaf1, Xcl1, Xdh, Xkr5, Xkr8, Xkr9, Xlr, Xlr3a, Xndc1,
Xntrpc, Xpc, Xpnpep1, Xpnpep3, Xpo4, Xpo5, Xpo6, Xpot, Xpr1, Xrcc2, Xrcc4, Xrcc5, Xrcc6, Xrn1, Xrra1, Xtbd1, Xxylt1, Xylb, Xylt2, Yae1d1, Yap1, Yars1, Yars2, Ybx1, Ybx2,
Yeats2, Yeats4, Yes1, Yif1b, Yipf1, Yipf2, Yipf3, Yipf4, Yipf5, Yipf6, Yju2, Yju2b, Ylpm1, Yme1l1, Ypel1, Ythdc1, Ythdf2, Ythdf3, Ywhab, Ywhag, Ywhah, Ywhaz, Yy2, Zap70, Zar1,
Zbbx, Zbed4, Zbed6, Zbp1, Zbtb11, Zbtb12, Zbtb14, Zbtb17, Zbtb18, Zbtb20, Zbtb21, Zbtb22, Zbtb24, Zbtb26, Zbtb3, Zbtb32, Zbtb33, Zbtb37, Zbtb38, Zbtb39, Zbtb4, Zbtb40, Zbtb41, Zbtb44, Zbtb45,
Zbtb49, Zbtb5, Zbtb6, Zbtb7a, Zbtb7b, Zbtb7c, Zbtb8a, Zbtb8os, Zbtb9, Zc2hc1a, Zc3h10, Zc3h11a, Zc3h12c, Zc3h12d, Zc3h13, Zc3h14, Zc3h15, Zc3h18, Zc3h4, Zc3h7a, Zc3h8, Zc3hav1, Zc3hav1l, Zc3hc1, Zc4h2,
Zcchc10, Zcchc14, Zcchc17, Zcchc18, Zcchc2, Zcchc24, Zcchc3, Zcchc4, Zcchc7, Zcchc8, Zcchc9, Zcrb1, Zcwpw1, Zdhhc1, Zdhhc12, Zdhhc13, Zdhhc14, Zdhhc15, Zdhhc18, Zdhhc2, Zdhhc20, Zdhhc21, Zdhhc24, Zdhhc3, Zdhhc4,
Zdhhc5, Zdhhc6, Zdhhc9, Zeb1, Zeb2, Zer1, Zfand1, Zfand2a, Zfand2b, Zfand3, Zfand4, Zfand5, Zfat, Zfc3h1, Zfhx3, Zfhx4, Zfp1, Zfp1003, Zfp1006, Zfp1008, Zfp101, Zfp105, Zfp106, Zfp109, Zfp11,
Zfp111, Zfp113, Zfp119a, Zfp12, Zfp120, Zfp142, Zfp143, Zfp146, Zfp148, Zfp157, Zfp160, Zfp169, Zfp174, Zfp180, Zfp182, Zfp184, Zfp185, Zfp207, Zfp212, Zfp213, Zfp217, Zfp219, Zfp229, Zfp235, Zfp236,
Zfp24, Zfp248, Zfp26, Zfp260, Zfp266, Zfp276, Zfp280b, Zfp280d, Zfp282, Zfp286, Zfp287, Zfp292, Zfp3, Zfp316, Zfp318, Zfp319, Zfp326, Zfp329, Zfp335, Zfp341, Zfp346, Zfp35, Zfp354b, Zfp354c, Zfp358,
Zfp362, Zfp365, Zfp367, Zfp36l1, Zfp36l2, Zfp37, Zfp382, Zfp383, Zfp385a, Zfp385b, Zfp385c, Zfp386, Zfp39, Zfp395, Zfp397, Zfp398, Zfp40, Zfp407, Zfp41, Zfp410, Zfp414, Zfp420, Zfp422, Zfp423, Zfp426,
Zfp429, Zfp438, Zfp445, Zfp449, Zfp451, Zfp455, Zfp457, Zfp458, Zfp459, Zfp46, Zfp462, Zfp472, Zfp473, Zfp493, Zfp507, Zfp51, Zfp511, Zfp512, Zfp512b, Zfp513, Zfp516, Zfp518a, Zfp521, Zfp523, Zfp524,
Zfp532, Zfp536, Zfp54, Zfp541, Zfp551, Zfp553, Zfp558, Zfp560, Zfp563, Zfp566, Zfp568, Zfp579, Zfp58, Zfp580, Zfp593, Zfp595, Zfp597, Zfp598, Zfp60, Zfp605, Zfp606, Zfp607b, Zfp608, Zfp609, Zfp61,
Zfp612, Zfp617, Zfp618, Zfp619, Zfp62, Zfp623, Zfp628, Zfp629, Zfp637, Zfp638, Zfp639, Zfp64, Zfp644, Zfp646, Zfp65, Zfp652, Zfp653, Zfp655, Zfp658, Zfp661, Zfp663, Zfp664, Zfp667, Zfp668, Zfp672,
Zfp68, Zfp687, Zfp689, Zfp691, Zfp697, Zfp7, Zfp703, Zfp704, Zfp706, Zfp707, Zfp708, Zfp710, Zfp712, Zfp719, Zfp729b, Zfp738, Zfp74, Zfp740, Zfp746, Zfp747, Zfp747l1, Zfp748, Zfp758, Zfp759, Zfp760,
Zfp763, Zfp764l1, Zfp768, Zfp770, Zfp771, Zfp777, Zfp784, Zfp786, Zfp787, Zfp788, Zfp790, Zfp791, Zfp799, Zfp82, Zfp821, Zfp825, Zfp827, Zfp846, Zfp850, Zfp865, Zfp866, Zfp867, Zfp87, Zfp871, Zfp872,
Zfp874b, Zfp879, Zfp882, Zfp9, Zfp90, Zfp91, Zfp93, Zfp932, Zfp933, Zfp935, Zfp936, Zfp937, Zfp94, Zfp940, Zfp941, Zfp942, Zfp943, Zfp944, Zfp945, Zfp946, Zfp949, Zfp950, Zfp952, Zfp954, Zfp956,
Zfp959, Zfp961, Zfp963, Zfp971, Zfp975, Zfp982, Zfp994, Zfp995, Zfpl1, Zfr, Zfr2, Zfyve1, Zfyve16, Zfyve19, Zfyve26, Zfyve27, Zfyve28, Zfyve9, Zgpat, Zgrf1, Zhx3, Zic4, Zim1, Zkscan1, Zkscan14,
Zkscan16, Zkscan17, Zkscan3, Zkscan5, Zkscan6, Zkscan8, Zmat1, Zmat2, Zmat3, Zmat4, Zmat5, Zmiz1, Zmiz2, Zmpste24, Zmym1, Zmym3, Zmym4, Zmym5, Zmym6, Zmynd11, Zmynd12, Zmynd15, Zmynd8, Znfx1, Zng1,
Znhit1, Znhit3, Znhit6, Znrd2, Znrf1, Znrf2, Zpld2, Zpr1, Zranb2, Zrsr2, Zrsr2-ps1, Zscan10, Zscan12, Zscan2, Zscan20, Zscan21, Zscan22, Zscan25, Zscan26, Zscan29, Zswim1, Zswim3, Zswim4, Zswim5, Zswim6,
Zswim7, Zswim8, Zswim9, Zup1, Zw10, Zwilch, Zwint, Zyg11b, Zzef1, Zzz3
